# positive regulation of growth hormone secretion

Organism: Mus musculus
Source: miEAA, miRPathDB GO Biological process mature

microRNAs (2):
- mmu-miR-875-5p
- mmu-miR-3074-1-3p
